Organism: Rattus norvegicus
Source: Gene Ontology annotations
Aspect: biological process
Evidence codes: IBA biological aspect of ancestor; IEA electronic annotation; ISO sequence orthology

Genes annotated directly (4):
- Abce1 (ATP binding cassette subfamily E member 1): involved in, IEA; ISO
- Etf1: acts upstream of or within, ISO | involved in, IEA; ISO
- Gspt1 (G1 to S phase transition 1): involved in, IBA; IEA; ISO
- Gspt2 (G1 to S phase transition 2): involved in, IBA; ISO

Genes annotated directly: involved in, IEA (4):
Mtrf1l, Mrpl58, Mtrf1, Mtrfr

Further genes annotated to more specific terms (1):
- Mrrf (mitochondrial ribosome recycling factor)

GO term: translational termination
The process resulting in the release of a polypeptide chain from the ribosome, usually in response to a termination codon (UAA, UAG, or UGA in the universal genetic code).
Identifier: GO:0006415
Synonyms: translation termination; translational complex disassembly
Parent terms: is a protein-containing complex disassembly; part of translation
Child terms with annotated genes: cytoplasmic translational termination (1); mitochondrial translational termination (4)
